Organism: Homo sapiens
Source: Human Phenotype Ontology gene annotations

Genes with this phenotype in their diseases (1):
- OCRL (OCRL inositol polyphosphate-5-phosphatase): oculocerebrorenal syndrome (OMIM:309000)

Phenotype: Reduced Inositol polyphosphate 5-phosphatase OCRL-1 activity in cultured fibroblasts
Concentration or activity of inositol polyphosphate 5-phosphatase OCRL-1 as measured in cultured fibroblasts is below the limits of normal. This enzyme has phosphoinositide 5-phosphatase (EC 3.1.3.36) activity.
Identifier: HP:6000615
Parent terms: is a Abnormal enzyme activity in cultured fibroblasts
